Set: Hennekam syndrome
Species: Homo sapiens
Database: Enrichr library Rare Diseases AutoRIF Gene Lists
Set type: genes associated with a disease
Resource: https://amp.pharm.mssm.edu/geneshot/

Genes (223):
ABCC9 ACADS ADAMTS3 ANKRD11 ARID1A ARID1B ASCL1 ASPM B3GLCT BAD BBS1 BBS2 BBS4 BBS5 BBS9 BCL9 BMP1 BMP2 BRAF C2 C5 C7 CACNA1B CAD CAST
CAV2 CCBE1 CCDC88C CDC42 CDC6 CDH1 CDH11 CDK5RAP2 CDKN1C CDT1 CEP290 CHAT CHD7 CKAP4 COL2A1 COLEC11 CPAP CREBBP CTCF CTNND1 CUL7 DCHS1 DHCR7 DKC1 DPT
DPYD DYNC2H1 EGF EP300 EPHB4 ERG ESCO2 ESPL1 ESPN EVC EXT1 EZH2 FAT4 FBN2 FGFR3 FLNA FLT4 FOXC1 FOXL2 FRAS1 FREM2 FRY FXYD2 GABRB3 GAL
GLI2 GLI3 HCFC1 HDAC8 HNF1A HNF1B HOXA13 HPRT1 HRAS IFIH1 IFT122 IGF1 IGF2 IGSF1 INPP5E IRF6 KAT6A KCNQ1 KIF14 KIF7 KRAS LAMB2 LIFR LMNA LRP10
LRP4 LRP5 LRP6 MAP2K1 MAP2K2 MAPK3 MARCO MASP1 MAU2 MCPH1 MECP2 MID1 MKKS MLH1 MSC MVP MYH3 NALCN NCOR1 NF1 NFIX NIPBL NSD1 NSDHL NSMCE3
ORC1 ORC4 ORC6 P2RX7 PCM1 PCNT PGD PHF6 PHOX2B PIEZO1 PITX2 PLOD1 POLE POLR3A POLR3B PORCN POU2F1 PQBP1 PRKCG PROX1 PTEN PTPN11 RAB3GAP1 RAB3GAP2 RAD21
RAF1 RBX1 RECQL4 RELN RET RNASEH2A RNASEH2B RNASEH2C ROBO2 ROGDI RPGRIP1L RPS6KA3 SACS SALL4 SBDS SC5D SEPTIN9 SETBP1 SGCE SH3PXD2B SHH SHOC2 SIX2 SKI SKP1
SLC25A24 SLC29A3 SLC2A10 SMAD4 SMARCA2 SMARCA4 SMARCB1 SMARCE1 SMC1A SMC3 SMC5 SMC6 SMOC1 SMS SNRPF SNRPN SOS1 SOX10 SPARC SPINK5 SRC SRL STRA6 TBC1D24 TBL1XR1
TCF4 TCF7L2 TCOF1 TMEM67 TP63 TREX1 TRH TRIO TRPS1 TWIST1 TWIST2 UBE3A UBE3B VEGFC WNT2 WNT3 WNT4 WNT5A ZBTB20 ZFHX4 ZIC2 ZMPSTE24 ZMYND11
